# positive regulation of transcription initiation by RNA polymerase II

Organism: Caenorhabditis elegans
Source: Gene Ontology annotations
Aspect: biological process
Evidence codes: IBA biological aspect of ancestor; IEA electronic annotation

Any process that increases the rate, frequency or extent of a process involved in starting transcription from an RNA polymerase II promoter.

Genes annotated directly (3):
- let-49 (Mediator of RNA polymerase II transcription subunit 7): involved in, IBA
- mdt-18 (Mediator of RNA polymerase II transcription subunit 18): involved in, IBA
- T13F2.2 (Putative RNA polymerase II transcriptional coactivator): involved in, IEA

Further genes annotated to more specific terms (1):
- rpt-4 (putative 26S proteasome regulatory subunit 10B)

Identifier: GO:0060261
Synonyms: positive regulation of transcription initiation from RNA polymerase II promoter
Parent terms: is a positive regulation of transcription by RNA polymerase II; is a regulation of transcription initiation by RNA polymerase II; is a positive regulation of DNA-templated transcription initiation
Regulates: positively regulates transcription initiation at RNA polymerase II promoter
Child terms with annotated genes: positive regulation of RNA polymerase II transcription preinitiation complex assembly (2)
